Organism: Bos taurus
Source: Gene Ontology annotations
Aspect: biological process
Evidence codes: IEA electronic annotation; ISS sequence or structural similarity

Genes annotated directly (4):
- A0AAF6Z7L1: involved in, IEA
- OTUD6A (OTU deubiquitinase 6A): involved in, IEA
- YOD1 (YOD1 deubiquitinase): involved in, ISS
- ZRANB1 (zinc finger RANBP2-type containing 1): involved in, ISS

GO term: protein K29-linked deubiquitination
A protein deubiquitination process in which a K29-linked ubiquitin chain, i.e. a polymer of ubiquitin formed by linkages between lysine residues at position 29 of the ubiquitin monomers, is removed from a protein.
Identifier: GO:0035523
Synonyms: protein K29-linked deubiquitinylation; protein K29-linked deubiquitylation
Parent terms: is a protein deubiquitination
